Organism: Homo sapiens
Source: Enrichr library lncHUB lncRNA Co-Expression
Set type: genes whose expression correlates most with the named gene across public RNA-seq samples
Resource: https://amp.pharm.mssm.edu/lnchub/

Genes (100):
- ABHD1 (abhydrolase domain containing 1)
- ANAPC11 (anaphase promoting complex subunit 11)
- APOH (apolipoprotein H)
- ATOX1 (antioxidant 1 copper chaperone)
- ATP5MC1 (ATP synthase membrane subunit c locus 1)
- BOLA1 (bolA family member 1)
- BOLA2 (bolA family member 2)
- BOLA2-SMG1P6 (BOLA2-SMG1P6 readthrough)
- BOLA2B (bolA family member 2B)
- BOLA3 (bolA family member 3)
- C16orf95 (chromosome 16 open reading frame 95)
- C19orf73 (chromosome 19 open reading frame 73)
- C1orf53 (chromosome 1 open reading frame 53)
- C8orf82 (chromosome 8 open reading frame 82)
- CCDC142 (coiled-coil domain containing 142)
- CCDC167 (coiled-coil domain containing 167)
- CDC26 (cell division cycle 26)
- CENPX (centromere protein X)
- CHCHD5 (coiled-coil-helix-coiled-coil-helix domain containing 5)
- CKS1B (CDC28 protein kinase regulatory subunit 1B)
- COA4 (cytochrome c oxidase assembly factor 4 homolog)
- COMMD4 (COMM domain containing 4)
- CUTA (cutA divalent cation tolerance homolog)
- DCXR (dicarbonyl and L-xylulose reductase)
- DDT (D-dopachrome tautomerase)
- DDTL (D-dopachrome tautomerase like)
- DPM3 (dolichyl-phosphate mannosyltransferase subunit 3, regulatory)
- EMC6 (ER membrane protein complex subunit 6)
- ETFB (electron transfer flavoprotein subunit beta)
- ETV2 (ETS variant transcription factor 2)
- EXOSC4 (exosome component 4)
- FAM174C (family with sequence similarity 174 member C)
- FARS2 (phenylalanyl-tRNA synthetase 2, mitochondrial)
- FKBPL (FKBP prolyl isomerase like)
- FLAD1 (flavin adenine dinucleotide synthetase 1)
- FUOM (fucose mutarotase)
- GALK1 (galactokinase 1)
- HAX1 (HCLS1 associated protein X-1)
- HDDC3 (HD domain containing 3)
- HINT2 (histidine triad nucleotide binding protein 2)
- HSD17B8 (hydroxysteroid 17-beta dehydrogenase 8)
- HSPB9 (heat shock protein family B (small) member 9)
- JTB (jumping translocation breakpoint)
- LAGE3 (L antigen family member 3)
- LAMTOR2 (late endosomal/lysosomal adaptor, MAPK and MTOR activator 2)
- LRRC45 (leucine rich repeat containing 45)
- LSMEM2 (leucine rich single-pass membrane protein 2)
- METTL23 (methyltransferase 23, arginine)
- MIX23 (mitochondrial matrix import factor 23)
- MRPL11 (mitochondrial ribosomal protein L11)
- MRPL12 (mitochondrial ribosomal protein L12)
- MRPL2 (mitochondrial ribosomal protein L2)
- MRPL24 (mitochondrial ribosomal protein L24)
- MRPL37 (mitochondrial ribosomal protein L37)
- MRPL38 (mitochondrial ribosomal protein L38)
- MRPL46 (mitochondrial ribosomal protein L46)
- MRPL53 (mitochondrial ribosomal protein L53)
- MRPL55 (mitochondrial ribosomal protein L55)
- MRPL58 (mitochondrial ribosomal protein L58)
- MRPL9 (mitochondrial ribosomal protein L9)
- MTX1 (metaxin 1)
- NAXE (NAD(P)HX epimerase)
- NDUFAF8 (NADH:ubiquinone oxidoreductase complex assembly factor 8)
- NDUFS6 (NADH:ubiquinone oxidoreductase subunit S6)
- NPB (neuropeptide B)
- NTHL1 (nth like DNA glycosylase 1)
- OXLD1 (oxidoreductase like domain containing 1)
- OXSM (3-oxoacyl-ACP synthase, mitochondrial)
- PAM16 (presequence translocase associated motor 16)
- PCYT2 (phosphate cytidylyltransferase 2, ethanolamine)
- PEX39 (peroxisomal biogenesis factor 39)
- PGP (phosphoglycolate phosphatase)
- PMF1 (polyamine modulated factor 1)
- PMF1-BGLAP (PMF1-BGLAP readthrough)
- POC1A (POC1 centriolar protein A)
- PRADC1 (protease associated domain containing 1)
- PSMB4 (proteasome 20S subunit beta 4)
- PSMD4 (proteasome 26S subunit ubiquitin receptor, non-ATPase 4)
- ROMO1 (reactive oxygen species modulator 1)
- RPA3 (replication protein A3)
- RPL26L1 (ribosomal protein L26 like 1)
- RPP25L (ribonuclease P/MRP subunit p25 like)
- SAC3D1 (SAC3 domain containing 1)
- SCAMP3 (secretory carrier membrane protein 3)
- SCNM1 (sodium channel modifier 1)
- SDHAF1 (succinate dehydrogenase complex assembly factor 1)
- SNRPC (small nuclear ribonucleoprotein polypeptide C)
- TACO1 (translational activator of cytochrome c oxidase I)
- TARS2 (threonyl-tRNA synthetase 2, mitochondrial)
- TEN1 (TEN1 subunit of CST complex)
- TIMM10 (translocase of inner mitochondrial membrane 10)
- TIMM8A (translocase of inner mitochondrial membrane 8A)
- TMCO6 (transmembrane and coiled-coil domains 6)
- TMEM177 (transmembrane protein 177)
- UFSP1 (UFM1 specific peptidase 1)
- UQCRQ (ubiquinol-cytochrome c reductase complex III subunit VII)
- VPS72 (vacuolar protein sorting 72 homolog)
- YIF1A (Yip1 interacting factor homolog A, membrane trafficking protein)
- ZNF593 (zinc finger protein 593)
- ZNHIT1 (zinc finger HIT-type containing 1)

Gene set: ZNF687-AS1
